Organism: Mus musculus
Source: Alliance of Genome Resources curated wild-type expression
Aspect: anatomical structure

Genes expressed here (15):
- Npas1 (neuronal PAS domain protein 1): (TS28, RNA in situ) PMID:9012850
- Gpr50 (G-protein-coupled receptor 50): (TS28, immunohistochemistry) PMID:22860215
- Socs2 (suppressor of cytokine signaling 2): (TS27, RNA in situ) PMID:10867663; (TS28, RNA in situ) PMID:10867663
- Hspb8 (heat shock protein family B (small) member 8): (TS28, RNA in situ) PMID:22213583
- Kirrel3 (kirre like nephrin family adhesion molecule 3): (TS27, RNA in situ) PMID:18022324
- Drgx (dorsal root ganglia homeobox): (TS28, RNA in situ) PMID:12917357
- Ostf1 (osteoclast stimulating factor 1): (TS28, knock-in reporter) PMID:28936620
- Epha4 (Eph receptor A4): (TS28, immunohistochemistry) PMID:14516691; (TS27, immunohistochemistry) PMID:14516691
- Cygb (cytoglobin): (TS28, RNA in situ) PMID:16899760
- Rbfox3 (RNA binding protein, fox-1 homolog (C. elegans) 3): (TS28, immunohistochemistry) PMID:22860215
- Abca2 (ATP-binding cassette, sub-family A member 2): (TS28, immunohistochemistry) PMID:22860215
- Nek6 (NIMA (never in mitosis gene a)-related expressed kinase 6): (TS28, RNA in situ) PMID:11744387
- Rtn4r (reticulon 4 receptor): (TS28, RNA in situ) PMID:14664809
- Rora (RAR-related orphan receptor alpha): (TS28, RNA in situ) PMID:9220474
- Rtn4rl1 (reticulon 4 receptor-like 1): (TS28, RNA in situ) PMID:14664809

Further genes annotated to more specific terms (37):
- Ahi1 (Abelson helper integration site 1)
- Avil (advillin)
- Barhl2 (BarH like homeobox 2)
- Bsg (basigin)
- Cbln1 (cerebellin 1 precursor protein)
- Cbln2 (cerebellin 2 precursor protein)
- Cdh8 (cadherin 8)
- Clu (clusterin)
- Cntn6 (contactin 6)
- Cul5 (cullin 5)
- Epha7 (Eph receptor A7)
- Flt3 (FMS-like tyrosine kinase 3)
- Fstl1 (follistatin-like 1)
- Gpr26 (G protein-coupled receptor 26)
- Hip1r (huntingtin interacting protein 1 related)
- Lingo1 (leucine rich repeat and Ig domain containing 1)
- Lrrk2 (leucine-rich repeat kinase 2)
- Lsamp (limbic system-associated membrane protein)
- Mapk4 (mitogen-activated protein kinase 4)
- Med1 (mediator complex subunit 1)
- Mtmr2 (myotubularin related protein 2)
- Nek7 (NIMA (never in mitosis gene a)-related expressed kinase 7)
- Npc1 (NPC intracellular cholesterol transporter 1)
- Npff (neuropeptide FF-amide peptide precursor)
- Pou4f1 (POU domain, class 4, transcription factor 1)
- Prmt8 (protein arginine N-methyltransferase 8)
- Prss12 (serine protease 12 neurotrypsin (motopsin))
- Pvalb (parvalbumin)
- Rorb (RAR-related orphan receptor beta)
- Rtn4 (reticulon 4)
- Rtn4rl2 (reticulon 4 receptor-like 2)
- Stx12 (syntaxin 12)
- Tnk2 (tyrosine kinase, non-receptor, 2)
- Trerf1 (transcriptional regulating factor 1)
- Tspan5 (tetraspanin 5)
- Usp8 (ubiquitin specific peptidase 8)
- Wif1 (Wnt inhibitory factor 1)

Structure: trigeminal V sensory nucleus
Identifier: EMAPA:35884
Parent terms: is a trigeminal nucleus
Child terms with annotated genes: trigeminal V mesencephalic nucleus (21); trigeminal V spinal sensory nucleus (28); trigeminal V principal sensory nucleus (6)
